microRNA set: positive regulation of response to cytokine stimulus
Species: Homo sapiens
Database: miEAA, miRPathDB GO Biological process mature

microRNAs (3):
- hsa-miR-146a-5p
- hsa-miR-155-5p
- hsa-miR-34a-5p
